Organism: Homo sapiens
Source: miEAA, miRPathDB GO Biological process mature

microRNAs (8):
hsa-miR-200c-3p, hsa-miR-3201, hsa-miR-100-5p, hsa-miR-21-5p, hsa-miR-4791, hsa-miR-451a, hsa-miR-196b-5p, hsa-miR-205-5p

microRNA set: monovalent inorganic cation transport
